Organism: Homo sapiens
Source: Gene Ontology annotations
Aspect: biological process
Evidence codes: IDA direct assay; IMP mutant phenotype

Genes annotated directly (5):
- IL13 (interleukin 13): involved in, IMP PMID:16034134
- IL4 (interleukin 4): involved in, IMP PMID:16034134
- CD59 (CD59 molecule (CD59 blood group)): involved in, IDA PMID:11882685; IDA PMID:1698710; IDA PMID:36797260
- CR1 (complement C3b/C4b receptor 1 (Knops blood group)): involved in, IDA PMID:31862673
- CLU (clusterin): involved in, IDA PMID:34667172; IDA PMID:9200695

GO term: negative regulation of complement-dependent cytotoxicity
Any process that stops, prevents or reduces the frequency, rate or extent of complement-dependent cytotoxicity.
Identifier: GO:1903660
Synonyms: down regulation of complement-dependent cytotoxicity; down-regulation of complement-dependent cytotoxicity; downregulation of complement-dependent cytotoxicity
Parent terms: is a negative regulation of cell killing; is a regulation of complement-dependent cytotoxicity
Regulates: negatively regulates complement-dependent cytotoxicity
